MAPK signaling pathway
Mus musculus, miEAA, KEGG mature

microRNAs (339):
mmu-let-7b-5p, mmu-let-7c-5p, mmu-let-7d-5p, mmu-miR-101a-3p, mmu-miR-103-3p, mmu-miR-105, mmu-miR-106a-5p, mmu-miR-106b-5p, mmu-miR-10a-5p, mmu-miR-10b-5p, mmu-miR-1187, mmu-miR-1192, mmu-miR-1195, mmu-miR-1197-3p, mmu-miR-1198-5p, mmu-miR-1199-5p, mmu-miR-122-5p, mmu-miR-1224-5p, mmu-miR-124-3p, mmu-miR-124-5p, mmu-miR-125a-5p, mmu-miR-125b-1-3p, mmu-miR-125b-5p, mmu-miR-126a-3p, mmu-miR-126a-5p,
mmu-miR-128-3p, mmu-miR-129-1-3p, mmu-miR-129-2-3p, mmu-miR-129-5p, mmu-miR-1298-5p, mmu-miR-1306-5p, mmu-miR-130a-3p, mmu-miR-130b-3p, mmu-miR-132-3p, mmu-miR-133a-3p, mmu-miR-135b-5p, mmu-miR-136-5p, mmu-miR-137-3p, mmu-miR-138-5p, mmu-miR-139-5p, mmu-miR-140-5p, mmu-miR-141-3p, mmu-miR-142a-3p, mmu-miR-143-3p, mmu-miR-144-3p, mmu-miR-145a-5p, mmu-miR-146a-3p, mmu-miR-146a-5p, mmu-miR-146b-5p, mmu-miR-148a-3p,
mmu-miR-149-5p, mmu-miR-150-5p, mmu-miR-151-5p, mmu-miR-153-3p, mmu-miR-155-5p, mmu-miR-15a-5p, mmu-miR-16-5p, mmu-miR-17-3p, mmu-miR-17-5p, mmu-miR-181a-5p, mmu-miR-181b-5p, mmu-miR-182-5p, mmu-miR-183-5p, mmu-miR-185-5p, mmu-miR-1896, mmu-miR-1898, mmu-miR-18a-5p, mmu-miR-18b-5p, mmu-miR-190a-5p, mmu-miR-1927, mmu-miR-193b-3p, mmu-miR-194-5p, mmu-miR-1942, mmu-miR-1943-5p, mmu-miR-1948-3p,
mmu-miR-1953, mmu-miR-1954, mmu-miR-1955-3p, mmu-miR-1958, mmu-miR-1960, mmu-miR-1964-5p, mmu-miR-1968-5p, mmu-miR-1969, mmu-miR-196a-5p, mmu-miR-196b-5p, mmu-miR-1971, mmu-miR-1981-5p, mmu-miR-1983, mmu-miR-199a-3p, mmu-miR-199a-5p, mmu-miR-199b-3p, mmu-miR-19a-3p, mmu-miR-19b-3p, mmu-miR-1a-3p, mmu-miR-1b-5p, mmu-miR-200a-3p, mmu-miR-200b-3p, mmu-miR-200c-3p, mmu-miR-203-3p, mmu-miR-204-5p,
mmu-miR-205-5p, mmu-miR-206-3p, mmu-miR-208a-5p, mmu-miR-20a-5p, mmu-miR-20b-5p, mmu-miR-211-5p, mmu-miR-2136, mmu-miR-214-3p, mmu-miR-216a-5p, mmu-miR-216b-5p, mmu-miR-2183, mmu-miR-219a-5p, mmu-miR-21a-5p, mmu-miR-22-3p, mmu-miR-221-3p, mmu-miR-222-3p, mmu-miR-223-3p, mmu-miR-224-5p, mmu-miR-23a-3p, mmu-miR-23b-3p, mmu-miR-24-3p, mmu-miR-26a-5p, mmu-miR-27b-3p, mmu-miR-290a-5p, mmu-miR-291a-3p,
mmu-miR-291b-3p, mmu-miR-292a-5p, mmu-miR-294-3p, mmu-miR-295-3p, mmu-miR-296-3p, mmu-miR-297a-5p, mmu-miR-297b-3p, mmu-miR-298-5p, mmu-miR-29a-3p, mmu-miR-29b-1-5p, mmu-miR-29b-2-5p, mmu-miR-29b-3p, mmu-miR-29c-3p, mmu-miR-301a-3p, mmu-miR-301b-3p, mmu-miR-302a-3p, mmu-miR-302b-3p, mmu-miR-302d-3p, mmu-miR-3057-3p, mmu-miR-3064-5p, mmu-miR-3065-5p, mmu-miR-3068-5p, mmu-miR-3070-2-3p, mmu-miR-3070-3p, mmu-miR-3071-5p,
mmu-miR-3077-3p, mmu-miR-3082-5p, mmu-miR-3085-3p, mmu-miR-3086-3p, mmu-miR-3087-3p, mmu-miR-3088-3p, mmu-miR-3089-5p, mmu-miR-3090-3p, mmu-miR-3090-5p, mmu-miR-3095-3p, mmu-miR-3095-5p, mmu-miR-3097-3p, mmu-miR-30a-5p, mmu-miR-30b-5p, mmu-miR-30c-5p, mmu-miR-30d-5p, mmu-miR-30e-5p, mmu-miR-31-5p, mmu-miR-3100-5p, mmu-miR-3102-5p, mmu-miR-3106-5p, mmu-miR-3108-5p, mmu-miR-3110-5p, mmu-miR-324-3p, mmu-miR-325-3p,
mmu-miR-326-3p, mmu-miR-327, mmu-miR-329-3p, mmu-miR-330-5p, mmu-miR-335-3p, mmu-miR-337-3p, mmu-miR-338-3p, mmu-miR-338-5p, mmu-miR-339-5p, mmu-miR-340-5p, mmu-miR-342-5p, mmu-miR-343, mmu-miR-344d-3p, mmu-miR-344e-3p, mmu-miR-345-3p, mmu-miR-346-3p, mmu-miR-3470a, mmu-miR-3473a, mmu-miR-3473b, mmu-miR-3473c, mmu-miR-3473d, mmu-miR-3475-3p, mmu-miR-34a-5p, mmu-miR-34b-5p, mmu-miR-351-5p,
mmu-miR-3572-3p, mmu-miR-362-3p, mmu-miR-362-5p, mmu-miR-367-3p, mmu-miR-369-3p, mmu-miR-374b-5p, mmu-miR-376c-3p, mmu-miR-377-3p, mmu-miR-378a-3p, mmu-miR-381-3p, mmu-miR-384-3p, mmu-miR-384-5p, mmu-miR-3971, mmu-miR-410-3p, mmu-miR-412-3p, mmu-miR-425-5p, mmu-miR-429-3p, mmu-miR-433-3p, mmu-miR-448-3p, mmu-miR-449a-5p, mmu-miR-450a-5p, mmu-miR-450b-3p, mmu-miR-450b-5p, mmu-miR-451a, mmu-miR-452-3p,
mmu-miR-452-5p, mmu-miR-463-3p, mmu-miR-465a-5p, mmu-miR-465b-5p, mmu-miR-465c-5p, mmu-miR-466a-3p, mmu-miR-466a-5p, mmu-miR-466b-3p, mmu-miR-466c-3p, mmu-miR-466d-3p, mmu-miR-466d-5p, mmu-miR-466e-3p, mmu-miR-466e-5p, mmu-miR-466f, mmu-miR-466f-3p, mmu-miR-466f-5p, mmu-miR-466g, mmu-miR-466h-5p, mmu-miR-466i-3p, mmu-miR-466i-5p, mmu-miR-466j, mmu-miR-466k, mmu-miR-466l-3p, mmu-miR-466l-5p, mmu-miR-466m-3p,
mmu-miR-466m-5p, mmu-miR-466n-3p, mmu-miR-466n-5p, mmu-miR-466o-3p, mmu-miR-466p-3p, mmu-miR-466p-5p, mmu-miR-466q, mmu-miR-467f, mmu-miR-467g, mmu-miR-489-3p, mmu-miR-494-3p, mmu-miR-495-3p, mmu-miR-499-5p, mmu-miR-503-5p, mmu-miR-504-5p, mmu-miR-509-5p, mmu-miR-5098, mmu-miR-5101, mmu-miR-511-3p, mmu-miR-511-5p, mmu-miR-5113, mmu-miR-5114, mmu-miR-5116, mmu-miR-5119, mmu-miR-5124a,
mmu-miR-5125, mmu-miR-5127, mmu-miR-5133, mmu-miR-5135, mmu-miR-539-3p, mmu-miR-539-5p, mmu-miR-541-5p, mmu-miR-543-3p, mmu-miR-544-3p, mmu-miR-544-5p, mmu-miR-546, mmu-miR-551b-3p, mmu-miR-590-3p, mmu-miR-590-5p, mmu-miR-615-5p, mmu-miR-665-3p, mmu-miR-666-3p, mmu-miR-669a-3-3p, mmu-miR-669a-3p, mmu-miR-669b-5p, mmu-miR-669f-3p, mmu-miR-669g, mmu-miR-669h-3p, mmu-miR-669i, mmu-miR-669j,
mmu-miR-669k-3p, mmu-miR-669m-3p, mmu-miR-669m-5p, mmu-miR-669o-3p, mmu-miR-674-5p, mmu-miR-686, mmu-miR-690, mmu-miR-692, mmu-miR-702-3p, mmu-miR-703, mmu-miR-706, mmu-miR-709, mmu-miR-712-5p, mmu-miR-717, mmu-miR-721, mmu-miR-741-3p, mmu-miR-743a-3p, mmu-miR-743b-3p, mmu-miR-744-5p, mmu-miR-758-3p, mmu-miR-759, mmu-miR-760-5p, mmu-miR-762, mmu-miR-7a-1-3p, mmu-miR-7a-2-3p,
mmu-miR-7a-5p, mmu-miR-7b-5p, mmu-miR-804, mmu-miR-875-3p, mmu-miR-876-5p, mmu-miR-882, mmu-miR-883a-3p, mmu-miR-883a-5p, mmu-miR-883b-3p, mmu-miR-9-5p, mmu-miR-92a-2-5p, mmu-miR-92a-3p, mmu-miR-93-5p, mmu-miR-96-3p
